microRNA set: AIMP2
Species: Homo sapiens
Database: miEAA, miRTarBase mature

microRNAs (4):
hsa-miR-193b-3p, hsa-miR-34a-5p, hsa-miR-365a-3p, hsa-miR-744-5p
